octopamine or tyramine signaling pathway
Drosophila melanogaster, Gene Ontology annotations

A G protein-coupled receptor signaling pathway initiated by octopamine or tyramine binding to their receptor on the surface of a target cell, and ending with the regulation of a downstream cellular process, e.g. transcription, and ending with the regulation of a downstream cellular process. Octopamine and tyramine are decarboxylation products of tyrosine, and are the invertebrate counterparts of the vertebrate adrenergic transmitters.

Identifier: GO:0007211
Synonyms: octopamine or tyramine signalling pathway; octopamine/tyramine signaling pathway
Parent terms: is a G protein-coupled receptor signaling pathway
Child terms with annotated genes: tyramine signaling pathway (2)
Aspect: biological process
Evidence codes: IC inferred by curator; IDA direct assay; IMP mutant phenotype

Genes annotated directly (2):
- Oct-TyrR (Octopamine-Tyramine receptor): involved in, IMP PMID:12183041; IDA PMID:12535676; IDA PMID:8137817
- TyrR (Tyramine receptor): involved in, IC PMID:16274665

Further genes annotated to more specific terms (1):
TyrRII
